Gene set: wortmannin
Species: Homo sapiens
Database: Harmonizome dataset Phosphosite Textmining Biological Term Annotations
Description: A delta-lactone that has formula C23H24O8. (Chemical Entities of Biological Interest Ontology, CHEBI_52289)
Set type: biological term
Association: protein-biological term associations by occurrence of biological term in abstracts of publications describing phosphosite on protein
Measurement: association by text-mining

Genes (104):
- RPS6KB1 (ribosomal protein S6 kinase B1)
- ESR1 (estrogen receptor 1)
- AKT1S1 (AKT1 substrate 1)
- STAT6 (signal transducer and activator of transcription 6)
- CHEK1 (checkpoint kinase 1)
- PRKCI (protein kinase C iota)
- PDPK1 (3-phosphoinositide dependent protein kinase 1)
- PTPN1 (protein tyrosine phosphatase non-receptor type 1)
- PDE3B (phosphodiesterase 3B)
- STAT1 (signal transducer and activator of transcription 1)
- CNGB3 (cyclic nucleotide gated channel subunit beta 3)
- HRAS (HRas proto-oncogene, GTPase)
- PRKAA1 (protein kinase AMP-activated catalytic subunit alpha 1)
- RAC1 (Rac family small GTPase 1)
- MAP1LC3B (microtubule associated protein 1 light chain 3 beta)
- CD19 (CD19 molecule)
- PPP1R12A (protein phosphatase 1 regulatory subunit 12A)
- TERT (telomerase reverse transcriptase)
- ZFP36L1 (ZFP36 like 1 zinc finger CCCH-type)
- RPS6KA1 (ribosomal protein S6 kinase A1)
- FOXO3 (forkhead box O3)
- PDGFRB (platelet derived growth factor receptor beta)
- PDE4D (phosphodiesterase 4D)
- ZC3HC1 (zinc finger C3HC-type containing 1)
- ALK (ALK receptor tyrosine kinase)
- SGK1 (serum/glucocorticoid regulated kinase 1)
- RPS6KB2 (ribosomal protein S6 kinase B2)
- NOS3 (nitric oxide synthase 3)
- PRKDC (protein kinase, DNA-activated, catalytic subunit)
- RPS6 (ribosomal protein S6)
- EXOC4 (exocyst complex component 4)
- MAP2K4 (mitogen-activated protein kinase kinase 4)
- MAP3K11 (mitogen-activated protein kinase kinase kinase 11)
- PRKD1 (protein kinase D1)
- STAT5B (signal transducer and activator of transcription 5B)
- GSK3B (glycogen synthase kinase 3 beta)
- PLCG1 (phospholipase C gamma 1)
- IL6ST (interleukin 6 cytokine family signal transducer)
- STK38 (serine/threonine kinase 38)
- ILK (integrin linked kinase)
- BAD (BCL2 associated agonist of cell death)
- ATM (ATM serine/threonine kinase)
- MST1R (macrophage stimulating 1 receptor)
- AKT1 (AKT serine/threonine kinase 1)
- SMAD1 (SMAD family member 1)
- IRS1 (insulin receptor substrate 1)
- MYL7 (myosin light chain 7)
- RAF1 (Raf-1 proto-oncogene, serine/threonine kinase)
- CD300LF (CD300 molecule like family member f)
- CREB1 (cAMP responsive element binding protein 1)
- RPS6KA5 (ribosomal protein S6 kinase A5)
- ATP1A1 (ATPase Na+/K+ transporting subunit alpha 1)
- MAPK1 (mitogen-activated protein kinase 1)
- JUN (Jun proto-oncogene, AP-1 transcription factor subunit)
- IRAK1 (interleukin 1 receptor associated kinase 1)
- RAD9A (RAD9 checkpoint clamp component A)
- EIF4EBP1 (eukaryotic translation initiation factor 4E binding protein 1)
- MYL9 (myosin light chain 9)
- KCNK10 (potassium two pore domain channel subfamily K member 10)
- AKT2 (AKT serine/threonine kinase 2)
- PTK2 (protein tyrosine kinase 2)
- CHEK2 (checkpoint kinase 2)
- SLC9A3 (solute carrier family 9 member A3)
- EGFR (epidermal growth factor receptor)
- ACACA (acetyl-CoA carboxylase alpha)
- WNK1 (WNK lysine deficient protein kinase 1)
- CHUK (component of inhibitor of nuclear factor kappa B kinase complex)
- PXN (paxillin)
- PAK1 (p21 (RAC1) activated kinase 1)
- MAPK3 (mitogen-activated protein kinase 3)
- NFAT5 (nuclear factor of activated T cells 5)
- MAPT (microtubule associated protein tau)
- GAB2 (GRB2 associated binding protein 2)
- GAPDH (glyceraldehyde-3-phosphate dehydrogenase)
- FOXO1 (forkhead box O1)
- MTOR (mechanistic target of rapamycin kinase)
- MAPK14 (mitogen-activated protein kinase 14)
- PRKCZ (protein kinase C zeta)
- TP53 (tumor protein p53)
- ARRB1 (arrestin beta 1)
- TAL1 (TAL bHLH transcription factor 1, erythroid differentiation factor)
- PI4KB (phosphatidylinositol 4-kinase beta)
- GSK3A (glycogen synthase kinase 3 alpha)
- CDKN1A (cyclin dependent kinase inhibitor 1A)
- RPTOR (regulatory associated protein of MTOR complex 1)
- TBC1D4 (TBC1 domain family member 4)
- H2AX (H2A.X variant histone)
- STAT5A (signal transducer and activator of transcription 5A)
- CDKN1B (cyclin dependent kinase inhibitor 1B)
- PIK3CD (phosphatidylinositol-4,5-bisphosphate 3-kinase catalytic subunit delta)
- H3-3A (H3.3 histone A)
- NCF1 (neutrophil cytosolic factor 1)
- ICAM1 (intercellular adhesion molecule 1)
- STAT3 (signal transducer and activator of transcription 3)
- CFL1 (cofilin 1)
- SMAD5 (SMAD family member 5)
- KIT (KIT proto-oncogene, receptor tyrosine kinase)
- SRC (SRC proto-oncogene, non-receptor tyrosine kinase)
- MDM2 (MDM2 proto-oncogene)
- PPP1R14A (protein phosphatase 1 regulatory inhibitor subunit 14A)
- RPS6KA3 (ribosomal protein S6 kinase A3)
- FLNC (filamin C)
- CEBPA (CCAAT enhancer binding protein alpha)
- ARAF (A-Raf proto-oncogene, serine/threonine kinase)
